Organism: Homo sapiens
Source: Human Phenotype Ontology gene annotations

Genes with this phenotype in their diseases (5):
- AK2 (adenylate kinase 2): Reticular dysgenesis (ORPHA:33355, very frequent)
- DNMT1 (DNA methyltransferase 1): Autosomal dominant cerebellar ataxia-deafness-narcolepsy syndrome (ORPHA:314404, frequent)
- DNM1L (dynamin 1L): encephalopathy, lethal, due to defective mitochondrial peroxisomal fission 1 (OMIM:614388, 1/1)
- HSD17B10 (hydroxysteroid 17-beta dehydrogenase 10): HSD10 disease, infantile type (ORPHA:391428, very frequent)
- HIBCH (3-hydroxyisobutyryl-CoA hydrolase): Neurodegeneration due to 3-hydroxyisobutyryl-CoA hydrolase deficiency (ORPHA:88639, frequent)

Further genes annotated to more specific terms (223):
AARS2, ACAD8, ACAD9, ACADM, ACADVL, AFG3L2, AGK, AHDC1, AIFM1, ATP5F1A, ATP5F1D, ATP5F1E, ATPAF2, BCS1L, BOLA3, C1QBP, CAMKMT, CARS2, CHCHD10, COA3, COA5, COA6, COA8, COL7A1, COQ4,
COX16, COX18, COX20, COX4I1, COX5A, COX6A2, COXFA4, CPT2, CRLS1, CTNS, CYBA, CYBB, CYC1, CYP27A1, DGUOK, DLAT, DLD, DNA2, DNAJC30, EARS2, ECHS1, EHHADH, ELAC2, ETFA, ETFB,
ETFDH, FASTKD5, FBXL4, FDX2, FDXR, FLAD1, FLVCR1, FOXRED1, FXN, GATC, GATM, GFER, GFM1, GFM2, GLRX5, GTPBP3, GUK1, HADH, HADHA, HMGCL, IARS2, IBA57, ISCA2, ISCU, KARS1,
LIAS, LIG3, LRPPRC, LYRM7, MCCC1, MCCC2, MECR, MGME1, MIEF2, MMP1, MPV17, MRM2, MRPL12, MRPL39, MRPS14, MRPS16, MRPS22, MRPS23, MRPS25, MT-ATP6, MT-CO1, MT-CO2, MT-CO3, MT-CYB, MT-ND1,
MT-ND2, MT-ND3, MT-ND4, MT-ND4L, MT-ND5, MT-ND6, MT-TE, MT-TF, MT-TH, MT-TL1, MT-TL2, MT-TN, MT-TQ, MT-TS1, MT-TS2, MT-TW, MTFMT, MTO1, MTRFR, MYH7, NADK2, NARS2, NAXD, NDUFA1, NDUFA10,
NDUFA11, NDUFA12, NDUFA13, NDUFA2, NDUFA6, NDUFA8, NDUFA9, NDUFAF1, NDUFAF2, NDUFAF3, NDUFAF4, NDUFAF5, NDUFAF6, NDUFAF8, NDUFB10, NDUFB11, NDUFB3, NDUFB7, NDUFB8, NDUFB9, NDUFC2, NDUFS1, NDUFS2, NDUFS3, NDUFS4,
NDUFS6, NDUFS7, NDUFS8, NDUFV1, NDUFV2, NEB, NFS1, NFU1, NSUN3, NUBPL, OPA1, PDHA1, PDHB, PDHX, PDP1, PET100, PET117, PNPT1, POLG, POLG2, PPM1B, PREPL, PTCD3, PTPMT1, PUS1,
QRSL1, RARS2, RCC1, RRM1, RRM2B, SCN4A, SCO1, SCO2, SDHA, SDHB, SDHD, SFXN4, SLC22A5, SLC25A10, SLC25A20, SLC25A26, SLC25A4, SLC34A1, SLC39A8, SLC3A1, SUCLA2, SUCLG1, TAMM41, TEFM, TFAM,
TIMM22, TIMM50, TIMMDC1, TK2, TMEM126B, TMEM70, TOP3A, TRIT1, TRMT10C, TRMT5, TRMU, TSFM, TTC19, TTN, TWNK, TXN2, UQCC2, UQCC3, UQCRB, UQCRH, UQCRQ, VARS2, YARS2

Phenotype: Abnormality of mitochondrial metabolism
A functional anomaly of mitochondria.
Identifier: HP:0003287
Synonyms: Mitochondrial dysfunction
Parent terms: is a Abnormality of the mitochondrion
Child terms with annotated genes: Decreased activity of the pyruvate dehydrogenase complex (13); Mitochondrial malic enzyme reduced (1); Decreased circulating carnitine concentration (24); Deficiency or absence of cytochrome b(-245) (2); Electron transfer flavoprotein-ubiquinone oxidoreductase defect (3); Abnormal iron deposition in mitochondria (1); Abnormal mitochondria in muscle tissue (49); Abnormal activity of mitochondrial respiratory chain (154); Mitochondrial depletion (24); Decreased 3-hydroxyacyl-CoA dehydrogenase level (2); Mitochondrial respiratory chain defects (20)
